Organism: Macaca mulatta
Source: Gene Ontology annotations
Aspect: biological process
Evidence codes: IBA biological aspect of ancestor; IEA electronic annotation

Genes annotated directly (4):
- TSPAN18 (tetraspanin 18): involved in, IEA
- PPP1R16B (protein phosphatase 1 regulatory subunit 16B): involved in, IBA
- RHOJ (ras homolog family member J): involved in, IEA
- GLUL (glutamate-ammonia ligase): involved in, IEA

Further genes annotated to more specific terms (30):
- A0A1D5R8D2
- ALOX5 (arachidonate 5-lipoxygenase)
- BMPER (BMP binding endothelial regulator)
- CLIC3 (chloride intracellular channel 3)
- CREB3L1 (cAMP responsive element binding protein 3 like 1)
- DLL1 (delta like canonical Notch ligand 1)
- DSG2 (desmoglein 2)
- E2F2 (E2F transcription factor 2)
- EPN1 (epsin 1)
- EPN2 (epsin 2)
- FGF1 (fibroblast growth factor 1)
- FGF2 (fibroblast growth factor 2)
- FUT1 (fucosyltransferase 1)
- IL10 (interleukin 10)
- ITGA5 (integrin subunit alpha 5)
- JAK1 (Janus kinase 1)
- JCAD (junctional cadherin 5 associated)
- JMJD8 (jumonji domain containing 8)
- KLF2 (KLF transcription factor 2)
- KLF4 (KLF transcription factor 4)
- PDPK1 (3-phosphoinositide dependent protein kinase 1)
- PIK3CB (phosphatidylinositol-4,5-bisphosphate 3-kinase catalytic subunit beta)
- SEMA6A (semaphorin 6A)
- SMAD1 (SMAD family member 1)
- SYNJ2BP (synaptojanin 2 binding protein)
- TGM2 (transglutaminase 2)
- THBS1 (thrombospondin 1)
- TNN (tenascin N)
- VEGFA (vascular endothelial growth factor A)
- ZNF354C (zinc finger protein 354C)

GO term: regulation of sprouting angiogenesis
Any process that modulates the frequency, rate or extent of sprouting angiogenesis.
Identifier: GO:1903670
Parent terms: is a regulation of angiogenesis
Regulates: regulates sprouting angiogenesis
Child terms with annotated genes: negative regulation of sprouting angiogenesis (11); positive regulation of sprouting angiogenesis (19)
